Organism: Homo sapiens
Source: ChEA3 tissue library, endocrine glands
Content: genes co-expressed with the factor in samples of this tissue

Co-expressed genes (300):
FAH, TRMT6, RUVBL1, THAP2, TKFC, RADX, CTD-2575K13.6, STX2, FBXO4, HNRNPA1P42, CTD-2561J22.1, TMEM11, LLNLF-176F2.1, RP11-126O22.1, ZNF971P, RP11-344N17.12, AC002075.4, RP11-366M4.15, RP11-430H12.2, ATP6V0CP3, RP11-478C6.1, RP11-34P13.16, LIPC, MRPL12, SLC25A18,
ANKRA2, SLC6A11, DNAJA4, SPATA21, YBX1P6, HSPA12A, RP11-297L17.6, MICU2, ZUP1, RD3, MXI1, ERMN, CIAO3, CELP, CCDC197, DISP3, STRADB, DENND1A, BAHD1, CPS1, RP11-175B9.2, CHP2, POLR2G, SLC25A26, RP11-291L22.9,
C1orf50, TBC1D17, SLX1B, RBMY2FP, TCEA1P2, C16orf95, MTND1P10, BTG3, CLLU1, AC127070.1, HNRNPA1P8, BAG6, KRT1, CLEC1A, TMC1, FOXK2, PIGC, FBXO43, C1orf105, RP11-599B13.6, MIMS2, RP11-887P2.3, TMEM150C, IGHVII-23-1, YBX1P10,
IRAG1, EEF1A1P14, RP11-100N21.1, PFN1P1, PRDX2P1, MED12L, BCAS4, RAB8A, MCRIP1, COG4, CASTOR3P, CENPI, PAM16, PGAM1, PITHD1, SLC6A16, DDB1, BOLA2B, AAMDC, GADD45GIP1, SCAND1, KLHL35, SIRAL1, RHBDF2, EPN1,
AHI1, MRPL22, IZUMO2, SMYD4, PLEKHM3, HEMGN, LCNL1, RTKN2, KIF19, CROCCP4, TRIP13, PLEKHJ1, LRRC24, RP13-582O9.6, GRM1, SIMC1, RGS7BP, ARPC1A, AC019109.1, SLC13A1, HTATSF1P2, NREP, RP11-52B19.10, NRTN, NDRG4,
SKA2P1, PROK1, ISCA1, BOLA2, PCDHB16, PANO1, RPSAP54, ZRSR2, FANCD2OS, KLHL42, ATP2B3, BRD3, RIN3, CALM2P2, DDX25, WDR83OS, KCNJ5-AS1, CTB-50E14.5, RP11-618P17.4, FTH1P5, PRRT3, AC021106.1, NFASC, PIK3R5, AC016712.1,
AL513523.1, AL513523.2, RP11-420K14.1, GMPR, MRPS11, CMTM8, ISCA1P1, KLF3, FAR1P1, HERC2P10, COA4, KIF1A, SLC25A51, SFMBT1, GNA12, MTND5P2, RHOQP3, KCNN1, SP5, RP11-98H4.1, TAF7, HMGB3P24, XRCC6P3, ZMYND8, SNCA,
KB-67B5.12, RAB1C, SIRT2, PPP1R1AP1, RP11-277E18.2, CHRNB4, IQCC, ZNF614, AC092066.6, PRKN, SPAG7, AASS, RP11-286H14.4, GTF2IP9, DCAF10, EN2, ZFP30, RP11-565P22.6, C18orf32, PTAFR, SLC9C2, AC005154.8, AC010646.3, TAGLN2P1, RP1-317E23.6,
RP11-74M13.5, RP11-136C24.3, RP11-441M10.1, CTD-2535L24.2, CELF5, IARS2P1, SELENOK, EIF2S2, POMC, C14orf39, TRIM60P17, AC069542.1, CASD1, RP11-226E21.4, TRIQK, RPS14P8, DIXDC1, SLC2A1, ZDHHC24, PIP4P2, RP11-1217F2.9, FAM43B, KLHDC1, SULT1C4, SCAPER,
GRK3, ZSCAN12, RP1-136J15.5, DMPK, EEF1DP2, RP13-39P12.2, PSMG1, RPL21P134, MRPS5, RP11-570G20.1, GSTT4, MEFV, DNAI7, CRB2, TAF1A, ABCD2, VCP, FTH1P21, LAMTOR1, RP11-486A14.1, HEATR5A, FERMT1, HBBP1, FAM187B2P, ICOSLG,
CHRD, PIGX, SEPTIN1, RP11-624J6.2, MTA2, RP11-544M22.13, PGAM1P5, CHST8, PTH1R, QRSL1, DDX55, ABC13-47656900H15.1, WDR17, SDHAF4, WNK4, SEPTIN7P2, SMPD3, TAX1BP1, C10orf62, KCNJ1, RP11-536C10.12, ZNF286A, CYP27A1, LTB4R, C2CD2,
GSTO2, ADORA3, GARNL3, KCNG1, SLX1A, RP11-345J4.3, RPSAP44, CC2D1A, RP1-152L7.8, MERTK, CFAP300, RP1-179P9.3, CASP12, TSC22D4, ADH4, RPL7P44, PLET1, DPP9, C1orf167, RP5-877J2.1, ZNF266, OCIAD2, LRFN5, ATPAF1, MAPK1

Transcription factor: TRERF1 (transcriptional regulating factor 1)
